# (5-formylfuran-2-yl)methyl 4-hydroxy-2-methylenebutanoate

Organism: Homo sapiens
Source: Harmonizome dataset CTD Gene-Chemical Interactions
Set type: chemical
Association: gene-chemical associations by manual literature curation
Measurement: association by literature curation

Genes (8):
MAPK1, MAPK3, NOS2, PRKCA, PRKCQ, PTGS2, RELA, TNF

Link: http://ctdbase.org/detail.go?type=chem&acc=C575152
